Term: African iron overload
Species: Homo sapiens
Database: DISEASES (Jensen lab), knowledge channel; confidence from 1 to 5
Description: A hemochromatosis characterized by a predisposition to iron loading that is exacerbated by excessive intake of dietary iron, commonly related to consumption of tradition beer brewed in non-galvanized steel drums.
Identifier: DOID:0111033
Synonyms: Bantu siderosis; hereditary iron overload and African Americans; iron overload in Africa
Parent terms: is a hemochromatosis; is a sideroblastic anemia

Genes annotated directly (1):
- SLC40A1 (solute carrier family 40 member 1): confidence 5, MedlinePlus
